BHLHE23 (basic helix-loop-helix family member e23)
Homo sapiens, ChEA3 tissue library, breast

Content: genes co-expressed with the factor in samples of this tissue

Co-expressed genes (300):
OR51T1, SLC25A5P9, OR5M3, LEFTY2, RP11-388E23.3, RP5-1014O16.1, CTD-2021A8.2, ERVW-2, TMEM38A, RP11-788A1.1, OR7A10, OR2J3, RP11-347H15.6, SYF2P1, TOMM22P3, PRSS3P5, RP11-113D6.3, OR10B1P, AC016696.1, IL27, CTBP2P3, TSEN15P3, WBP1LP11, RP11-12D5.3, IFNA5,
IGHV3-54, PITX3, RP11-158C21.2, RP11-457P14.6, KRTAP9-12P, RPL12P45, HTR1A, RPL12P40, SLC6A18, RPL30P6, ZACNP1, MYO1H, FKBP4P8, RP1-144C9.2, FTLP16, KRTAP12-4, RP11-758I14.2, JPH3, RP11-643N23.2, OR51A5P, SDHCP1, SLC22A11, AC006326.3, OR5F2P, RP4-620E11.5,
CNN2P1, AC114783.1, SOX21, SLC66A2P1, CFL1P8, OR7E97P, NAP1L4P2, H1-7, CD300C, REM2, CHCHD4P5, RP11-350E12.5, KCNV2, RP11-136I13.1, PPY, RPL23AP3, CLIC4P3, RPL6P2, KRTAP10-12, GPHB5, HMGN2P21, RP6-29D12.2, KRT3, OR10H5, RP11-139E19.2,
OR13J1, PSMA3P1, KRT18P14, GLRA4, MTND4P8, OR6C75, RP11-368M16.6, PRM2, TRGV5P, LETM1P2, HAPLN2, ACTL7A, GEMIN8P3, GSTM2P1, TSEN2P1, TEX44, RP4-673D20.3, KRT35, FKBP4P7, RP11-832N8.1, STOML1, RPL23AP83, RABGEF1, DEFT1P, AC005255.6,
GK2, TRBV7-2, MYBPC3, TMEM59L, RPL36AP33, RP11-566K19.8, RP11-320P11.1, RP11-328P23.2, RPL17P35, RPL12P18, TRBV29OR9-2, CYCSP44, PRM3, CDH16, CYCSP40, RP11-216M21.8, PHOX2A, RP11-629P16.1, FAM25BP, PAICSP2, ASIP, AL356806.3, LRRC3C, SLC29A4P1, OR2AG2,
LCN8, SLC5A11, ZNRF4, RP11-535I24.2, RP11-160N1.8, OR6L1P, ATP6V1E1P1, CYP11B2, SUPT20HL1, TNFRSF8, OR9Q2, C20orf202, NYNRIN, FAM153CP, MAPKAPK5P1, SPATA31F3, OR7H1P, CNIH2, GS1-388B5.3, ADGRB2, RAB6B, SOX3, RPN1, RP11-336N8.2, RP11-374M1.10,
RPSAP65, OR8D2, OR7E19P, RP11-767C4.1, CTD-2571E19.3, DPF1, MBL3P, TNP2, RP11-340I6.5, TRBV10-3, SCRT1, OR7E154P, KIR2DS4, RP11-613E4.5, OR14K1, C11orf87, RP11-415K20.1, RP11-203F10.1, SAGE3P, RPL12P43, CTD-2195M18.2, MAGEE2, SLC6A2, TRBV20OR9-2, RPS17P8,
CXXC1P1, PPP2R2B, FTLP4, EGLN1P1, APOBR, ESPNL, FGD2, NKX6-1, KIF4B, SLX9P3, QRFP, SRRM4, RP11-1166P10.6, RP11-146D12.5, TARS2P1, SLC25A47P1, RP11-555K2.2, RP11-561N12.5, ZSCAN1, SCN2B, YPEL4, CTD-2026D23.1, CD40, CFAP57, RP11-364M6.1,
GAST, OR51V1, CDV3P1, RPL23AP72, AC012354.8, DKKL1P1, GPR148, OR8R1P, DBX1, SIGLEC20P, CICP11, MAFA, BSN, IGHV1-24, TRIM60P19, CCM2L, CDRT15, TEX26, RP11-7G12.2, ABC12-47964100C23.1, DNAH17, RP11-77O7.1, PHKG1P2, RPL35AP35, RP4-756H11.4,
PRPF40B, CHCT1, ALG1L12P, RUNDC3B, SLAMF6P1, RP1-95L4.4, RPL23AP41, RP1-319M7.2, RP11-814E24.3, PSMA8, PAICSP3, ARF1P3, PROK1, HNRNPDLP4, USP17L5, RP4-593M8.1, RPS2P1, GARIN5B, NPAS4, SLC22A25, GPC5, NPM1P28, RPL23AP12, TEX13D, TRBV11-3,
AC118758.1, RP11-613E4.4, LUZP2, SIGLEC1, ABCC6P2, OR2Y1, BCAP31P1, CTD-2587H24.1, RP11-478C1.8, RP11-344N17.12, VPS37D, DGKG, GOLGA8UP, RP11-402P6.15, DOCK11P1, FAM166AP10, OR7A15P, ATP5MC2P1, TPT1P8, ASMT, RCC2P4, C11orf91, CCDC63, NTN1, WAS,
SUMO2P3, RP11-568K15.2, PRDM10, RP11-219H23.2, ERP29P1, HGH1, NTRK1, OR8A1, RP11-149F8.4, HRK, TMEM179, RP11-385J1.3, RP11-497H16.7, HMGB3P23, RP11-639F1.3, BCAP31P2, PCMTD1P2, RP11-740N7.4, ALX1, ABHD17AP9, DUX4L45, SOX8, ZNF536, RP11-706C16.13, SLC25A6P1
